Relations of Homo sapiens RAPGEF3 in MSigDB transcription factor motif sets, through Pathway Commons

RAPGEF3 has its expression controlled by MAZ; MYOG; PAX4; RFX1; TCF3.